Disease: developmental cardiac valvular defect
Species: Xenopus tropicalis
Database: Alliance of Genome Resources disease annotations
Description: A physical disorder that has material basis in homozygous or compound heterozygous mutation in the PLD1 gene on chromosome 3q26.
Identifier: DOID:0080633
Synonyms: cardiac valvular dysplasia 1; CVDP1; PLD1-related condition; PLD1-RELATED DISORDERS
Parent terms: is a Cardiac Valvular Dysplasia
Evidence codes: IEA electronic annotation

Associated genes (3):
- mthfd1 (methylenetetrahydrofolate dehydrogenase (NADP+ dependent) 1, methenyltetrahydrofolate cyclohydrolase, formyltetrahydrofolate synthetase): implicated via orthology, IEA based on MTHFD1 (Hsa)
- pld1 (phospholipase D1): implicated via orthology, IEA based on PLD1 (Hsa), SPO14 (Sce)
- pld2 (phospholipase D2): implicated via orthology, IEA based on SPO14 (Sce)
